Organism: Homo sapiens
Source: Harmonizome
Sets of proteins targeted by drugs by data aggregation

## DEOXYCHOLIC ACID
A dihydroxy-5beta-cholanic acid that has formula C24H40O4. (Chemical Entities of Biological Interest Ontology, CHEBI_28834)
Genes: GPBAR1, FPR1

## DARIFENACIN HYDROBROMIDE
Genes: CHRM2, CHRM3

## GERANYL DIPHOSPHATE
The diphosphate of the polyprenol compound geraniol. (Chemical Entities of Biological Interest Ontology, CHEBI_17211)
Genes: MVK

## COMPOUND 39A [PMID: 15634016]
Genes: CYP2A6

## COMPOUND 17 [PMID: 23916253]
Genes: LNPEP, ERAP2, ERAP1

## P-GUANIDINOBENZOYL-MCH-(7-17)
Genes: MCHR1

## MUSCARINIC TOXIN 7
Genes: CHRM5, CHRM4, CHRM2, CHRM3, CHRM1

## NCRW0005-F05
Genes: GPR139

## RECOMBINANT HUMAN ALBUMIN-HUMAN GRANULOCYTE COLONY-STIMULATING FACTOR
Genes: CSF3

## TY-52156
Genes: S1PR3

## GSK-3BETA INHIBITOR II
Genes: GSK3B

## N-(5-{4-CHLORO-3-[(2-HYDROXYETHYL)SULFAMOYL]PHENYL}-4-METHYL-1,3-THIAZOL-2-YL)ACETAMIDE
Genes: PI4KB

## ISOTHIOUREA-1A
Genes: CXCR4

## FENOPROFEN CALCIUM
Genes: PTGS1, PTGS2

## NOSCAPINE
Genes: HIF1A, CYP2C9, CYP2C19, CYP3A4

## [3H]JNJ-40068782
Genes: GRM2

## [3H]MRS2279
Genes: P2RY1

## PROPOXYPHENE NAPSYLATE
Genes: OPRM1

## COMPOUND 4 [PMID: 22533316]
Genes: LSS

## SPERMINE TETRAHYDROCHLORIDE
Genes: UBE2N

## VELAGLIFLOZIN L-PROLINE MONOHYDRATE
Genes: SLC5A2

## (R)-PFI-2
Genes: SETD7

## CEFAMANDOLE NAFATE FREE BASE
Genes: GLS

## GEMCITABINE TRIPHOSPHATE
Genes: POLRMT, SLC28A3

## LLY-507
Genes: SMYD2

## DIRITHROMYCIN
Genes: MRPL36, RPSA

## LOXAPINE HYDROCHLORIDE
Genes: DRD4, DRD3, HTR2C, HTR2A, DRD2

## ANTI-MUC16/MMAE ANTIBODY-DRUG CONJUGATE DMUC4064A
Genes: MSLN

## BROMPHENIRAMINE MALEATE
Genes: HRH1

## CXCL12-(1-9)
Genes: CXCR4


Collection: DGIdb Drug Targets 2026
